# ITP metabolic process

Organism: Mus musculus
Source: Gene Ontology annotations
Aspect: biological process
Evidence codes: IEA electronic annotation; ISO sequence orthology

The chemical reactions and pathways involving ITP, inosine triphosphate.

Genes annotated directly (1):
- Ak3 (adenylate kinase 3): involved in, IEA; ISO

Further genes annotated to more specific terms (2):
- Itpa (inosine triphosphatase (nucleoside triphosphate pyrophosphatase))
- Nme1 (NME/NM23 nucleoside diphosphate kinase 1)

Identifier: GO:0046041
Synonyms: ITP metabolism
Parent terms: is a nucleoside triphosphate metabolic process; is a purine ribonucleotide metabolic process; is a purine ribonucleoside triphosphate metabolic process
Child terms with annotated genes: ITP catabolic process (1); ITP biosynthetic process (1)
